Organism: Homo sapiens
Source: DSigDB
Evidence: Therapeutic Target Database

Inhibitor (4):
- HDAC1 (histone deacetylase 1)
- HDAC2 (histone deacetylase 2)
- HDAC4 (histone deacetylase 4)
- HDAC6 (histone deacetylase 6)

Compound: CHEMBL203028
